Phenotype: protein mislocalized to nucleoplasm
Species: Schizosaccharomyces pombe
Database: PomBase single-locus phenotype annotations
Description: A cell phenotype observed in the vegetative growth phase of the life cycle in which a protein that is not normally found in the nucleoplasm is observed there.
Identifier: FYPO:0002843
Synonyms: ectopic protein localization to nucleoplasm; protein mislocalised to nucleoplasm; protein mislocalised to nucleoplasm during vegetative growth; protein mislocalized to nucleoplasm during vegetative growth
Parent terms: is a protein mislocalized to nucleus during vegetative growth

Genes whose perturbation gives this phenotype (4):
- cut8 (nuclear proteasome tethering factor Cut8): cut8(1-202) (partial_amino_acid_deletion, Not assayed or wild type, microscopy) PMID:21976488
- nrm1 (protein nrm1): nrm1delta (deletion, microscopy) PMID:30635289
- res2 (MBF transcription factor complex subunit Res2): res2delta (deletion, microscopy) PMID:30635289
- yox1 (MBF complex corepressor Yox1): yox1delta (deletion, microscopy) PMID:30635289
